# permanent neonatal diabetes mellitus

Organism: Rattus norvegicus
Source: Alliance of Genome Resources disease annotations
Evidence codes: IEA electronic annotation

A neonatal diabetes that has material basis in homozygous mutation in the glucokinase gene (GCK), heterozygous mutation in the KCNJ11 and INS genes, or by heterozygous or homozygous mutation in the ABCC8 gene.

Associated genes (6):
- Abcc8 (ATP binding cassette subfamily C member 8): implicated via orthology, IEA based on ABCC8 (Hsa)
- Gck (glucokinase): implicated via orthology, IEA based on GCK (Hsa)
- Ins1 (insulin 1): implicated via orthology, IEA based on INS (Hsa)
- Ins2 (insulin 2): implicated via orthology, IEA based on INS (Hsa), Ins2 (Mmu)
- Kcnj11 (potassium inwardly-rectifying channel, subfamily J, member 11): implicated via orthology, IEA based on KCNJ11 (Hsa), Kcnj11 (Mmu)
- Ptf1a (pancreas associated transcription factor 1a): implicated via orthology, IEA based on PTF1A (Hsa)

Identifier: DOID:0060639
Synonyms: PDMI; permanent diabetes mellitus, of infancy; permanent neonatal diabetes mellitus (PNDM); PNDM
Parent terms: is a autosomal dominant disease; is a autosomal recessive disease; is a neonatal diabetes mellitus
